Organism: Homo sapiens
Source: DisGeNET, curated associations
Class: Disease or Syndrome

Associated genes (13):
- SCN5A (sodium voltage-gated channel alpha subunit 5): score 0.91; CTD, GENOMICS_ENGLAND, UNIPROT; 52 papers
- SCN1B (sodium voltage-gated channel beta subunit 1): score 0.50; CLINGEN, CTD; 7 papers
- SCN10A (sodium voltage-gated channel alpha subunit 10): score 0.50; CLINGEN, CTD; 9 papers
- CACNA2D1 (calcium voltage-gated channel auxiliary subunit alpha2delta 1): score 0.30; CLINGEN; 4 papers
- CACNB2 (calcium voltage-gated channel auxiliary subunit beta 2): score 0.30; CLINGEN; 6 papers
- KCND3 (potassium voltage-gated channel subfamily D member 3): score 0.30; CLINGEN; 5 papers
- KCNJ8 (potassium inwardly rectifying channel subfamily J member 8): score 0.30; CLINGEN; 6 papers
- PKP2 (plakophilin 2): score 0.30; CLINGEN; 8 papers
- SCN2B (sodium voltage-gated channel beta subunit 2): score 0.30; CLINGEN; 5 papers
- HCN4 (hyperpolarization activated cyclic nucleotide gated potassium channel 4): score 0.30; CLINGEN; 4 papers
- GPD1L (glycerol-3-phosphate dehydrogenase 1 like): score 0.30; CLINGEN; 3 papers
- HEY2 (hes related family bHLH transcription factor with YRPW motif 2): score 0.30; CTD; 1 papers
- SCN3B (sodium voltage-gated channel beta subunit 3): score 0.30; CLINGEN; 11 papers

Disease: Brugada Syndrome 1
UMLS: C4551804
